Organism: Homo sapiens
Source: ChEA3 tissue library, hematopoietic
Content: genes co-expressed with the factor in samples of this tissue

Co-expressed genes (300):
NECAP1P2, TAF13P2, AC006427.2, RPL12P9, POU2AF3, MTRNR2L8, RP11-475I24.1, STK38, RAB11FIP1P1, MDM2, DUXAP8, MTCO3P38, FXNP1, PUDPP3, MTRNR2L1, MTRNR2L12, CTB-180A7.8, MTRNR2L6, OR52N1, AC092798.2, ALDOB, AC104058.1, RP11-603J24.9, SART3, ANP32A,
ZNF280D, FABP5P15, RP11-119F19.4, MYB, PRDX2P3, HNRNPH3, GTF2I, EIF3A, SLC12A6, SMARCC1, RPRD2, SLMAP, ATP9B, RP11-1280N14.3, RP11-232D9.1, SCAF4, RP11-505O17.1, OR52N3P, EDNRB, TFDP1, HSPH1, HAUS6, USP9YP14, RP3-405J10.5, GSK3B,
MYL12BP1, SERBP1, MTRNR2L10, CSDE1, RNASE9, RPS15AP12, BIRC2, OR5F2P, ADAMTS7P1, PCM1, H4C5, ATF7IP, HNRNPD, SLC25A36, ITGB1P1, TAF15, RSL24D1P3, CDK6, CANX, AGGF1P3, SPDYE7P, ZNF597, WDR48, ZNF18, CALCB,
BNIP3P25, DDI2, AP2B1, ZNF804A, LMO2, NPM1, PSEN1, PNN, COX10, ARV1, RNF186, DEK, WBP11, NADK2, ZNF277, INAVA, GAGE12B, HNRNPAB, HNRNPA3, LBR, ABCF2P1, USP48, HEATR1, PDCD4, OR5K1,
HLA-DOA, CH17-478G19.2, OR4H6P, NCOR1, NUCLEOLIN, ARHGAP35, YLPM1, WEE1, CCDC54, RP11-30L15.4, MTND5P25, PKDREJ, HNRNPA2B1, MARCHF6, RP11-598P20.3, PCNX4, PUS7, RP11-169K17.2, PIEZO1P2, ARMC8P1, RP5-984P4.1, EPS15, VTI1BP3, FAM89A, RP11-392O18.2,
MTCO2P31, COX6B1P5, AFF1, WAPL, RP11-797H7.1, SESTD1, PRUNE1, RP11-305O4.2, KB-1562D12.3, PRRC2C, STYK1, RP11-316E14.2, TM7SF3, PDZD8, ASXL2, RP3-508D13.1, RP11-89A16.1, AP000769.1, U2SURP, RP13-93L13.1, TRIP12, TCHHL1, HBS1L, RP3-329A5.1, TRIB2,
SWAP70, FAM90A26, CTD-2649C14.1, KLHL41, ANKRD17, BLOC1S6, BOD1P1, ATP2C1, RP11-69M1.1, TARDBP, MGA, KTN1, RP11-277J24.1, TMPPE, EPDR1, CNOT1, SCGB1D5P, PDLIM1P2, RP11-332P22.2, YBX1P1, CTD-2224J9.8, POM121C, RP11-521F1.1, SRSF1, PRKAR2B,
RP11-599B13.9, RP1-315G1.1, OR2W5, OR10S1, KRTAP3-2, MT-ND6, TPT1P5, UEVLD, ATP6V0CP1, KLHL11, SLC25A51P1, CTA-292E10.7, LNPEP, QSER1, MTND6P6, CES5AP1, RP11-642E20.3, MTCO3P1, OR5M7P, MRPL15P1, RP11-332E19.1, OR2A25, OR52S1P, FAM181A, RBMY2CP,
RBMY2DP, RIMOC1, KLC4, HSPD1P21, RP11-52M17.1, RP11-468N14.5, G3BP1, RP11-57B24.2, RP11-638D14.1, RBMY2AP, RP5-878I13.2, RP3-378P9.1, HSPE1P13, NUTF2P4, CDRT15P5, RP11-79J24.1, MRPS5P4, TOMM22P2, RP11-274B21.1, H3C11, CYCTP, YBX1, DNAJC19P3, SMC4, ZBTB39,
RP11-507F16.1, AC005626.3, NPAS3, AC008746.9, SIGLEC29P, RP3-354J5.3, AL034550.1, CYP3A54P, EYA2, AP000350.8, RP11-25D10.1, MRPS6P4, KCNK18, RP11-684B2.5, LL22NC03-30E12.10, IMMP1LP2, YWHAG, CYCSP30, RP13-526J3.1, OR5M2P, ANP32B, ADCY5, OR1D3P, ZSWIM5, CTD-2218K11.3,
AC016694.2, HMGN2P18, RP3-422G23.3, MTIF2, AKR1B1P1, GTF2A1, SMC3, REG3A, CTC-559E9.9, RP11-866E20.1, CCDC70, HNRNPA1, MTCO1P55, DICER1, SMC1A, PUM2, MSH6, LSM14A, RP5-874C20.6, ZNF625-ZNF20, TRMT13, MAPKAP1, RP1-288M22.1, VN1R8P, RP11-618I10.2,
OR5D3, KIAA1328, AP000275.65, CTC-432M15.3, RP11-339A11.3, ZNRF2P2, GRAMD4P1, CH17-64J14.4, ATR, RP11-423H2.1, OR56A3, POLR2M, MED13, NAT8, ABCC6P1, HSPD1P8, RBM22P1, NUCKS1, IGHVII-30-1, METAP2, RP11-583F24.7, LARS1, GOLT1A, RP11-533K9.3, RP11-638L3.2

Transcription factor: RFX7 (regulatory factor X7)
